# C(-GRGDfL-)

Organism: Homo sapiens
Source: Probes & Drugs

Targets (5):
- ITGA2B (integrin subunit alpha 2b): biochemical pActivity 6.71
- ITGA5 (integrin subunit alpha 5): biochemical pActivity 6.13
- ITGAV (integrin subunit alpha V): biochemical pActivity 7.0
- ITGB1 (integrin subunit beta 1): biochemical pActivity 6.13
- ITGB3 (integrin subunit beta 3): biochemical pActivity 6.71
